Organism: Bos taurus
Source: Gene Ontology annotations
Aspect: biological process
Evidence codes: IEA electronic annotation; ISS sequence or structural similarity

Genes annotated directly (3):
- ANXA1 (annexin A1): involved in, IEA
- XKR8 (XK related 8): involved in, IEA
- HMGB1 (high mobility group box 1): involved in, ISS

GO term: neutrophil clearance
The selective elimination of senescent neutrophils from the body by autoregulatory mechanisms.
Identifier: GO:0097350
Parent terms: is a apoptotic cell clearance; part of neutrophil homeostasis
